Relations of Homo sapiens ADAMTS5 in MSigDB transcription factor motif sets, through Pathway Commons

ADAMTS5 has its expression controlled by CEBPA; CEBPB; GTF2A1; GTF2A2; GTF3A; LEF1; MAZ; MYOD1; NKX2-1; PAX4; POU1F1; SOX9; SP1.